negative regulation of vascular wound healing (GO:0061044)
Homo sapiens, miEAA, GO Annotations mature

microRNAs (3):
hsa-miR-200b-3p hsa-miR-34a-5p hsa-miR-1298-5p
